PUR1 (part 2 of 2)
Homo sapiens, Harmonizome dataset MotifMap Predicted Transcription Factor Targets

Set type: transcription factor
Association: target gene-transcription factor associations predicted using known transcription factor binding site motifs
Measurement: association by computational motif search

Genes, continued:
MIR130A, MIR133A2, MIR135B, MIR138-2, MIR142, MIR146B, MIR1470, MIR150, MIR152, MIR154, MIR155HG, MIR181C, MIR181D, MIR187, MIR1908, MIR1915, MIR194-2, MIR196A1, MIR196A2, MIR197, MIR1976, MIR199A1, MIR200B, MIR202, MIR205,
MIR208A, MIR208B, MIR210, MIR211, MIR212, MIR23AHG, MIR29C, MIR301B, MIR3065, MIR3127, MIR3158-1, MIR3158-2, MIR3167, MIR3177, MIR3180-5, MIR3183, MIR3186, MIR3193, MIR3196, MIR320C1, MIR324, MIR328, MIR330, MIR337, MIR338,
MIR33B, MIR345, MIR346, MIR3529, MIR3619, MIR3653, MIR3671, MIR3917, MIR3940, MIR4252, MIR4253, MIR4257, MIR4261, MIR4262, MIR4265, MIR4296, MIR4298, MIR4310, MIR4314, MIR4420, MIR4434, MIR4436B1, MIR4486, MIR4492, MIR4497,
MIR4499, MIR4513, MIR4518, MIR4526, MIR4686, MIR4688, MIR4690, MIR4691, MIR4692, MIR4696, MIR4701, MIR4711, MIR4713, MIR4714, MIR4726, MIR4731, MIR4732, MIR4733, MIR4736, MIR4745, MIR4756, MIR4757, MIR4758, MIR4761, MIR4762,
MIR4783, MIR4784, MIR483, MIR488, MIR493, MIR495, MIR5003, MIR5008, MIR5010, MIR5088, MIR5189, MIR543, MIR548AI, MIR5579, MIR5587, MIR5692C2, MIR5698, MIR631, MIR638, MIR641, MIR655, MIR657, MIR662, MIR665, MIR670,
MIR7-2, MIR762, MIR765, MIR770, MIR802, MIR9-1HG, MIR9-3HG, MIR921, MIR936, MIR942, MIR99B, MIRLET7BHG, MISP, MIXL1, MKNK1, MLEC, MLLT1, MLLT10, MLLT11, MLLT6, MLX, MLXIP, MMD, MMEL1, MMP19,
MMP2, MMP21, MMP23B, MMP25, MMP8, MMP9, MMRN2, MNMIP1, MNT, MOB2, MORC3, MORN1, MPDU1, MPG, MPHOSPH8, MPL, MPO, MPP2, MPP3, MPRIP, MPST, MPV17L, MRAP, MRC2, MRGBP,
MRGPRE, MRGPRF, MRI1, MRLN, MRM1, MRPL21, MRPL23-AS1, MRPL24, MRPL30, MRPL33, MRPL34, MRPL54, MRTFB, MSI2, MSLN, MT-TA, MT1A, MT1B, MT1G, MT1H, MT1L, MT1M, MT1X, MT3, MTF2,
MTFP1, MTFR1L, MTG1, MTHFR, MTMR11, MTMR4, MTR, MTSS2, MTUS2, MUC1, MUC2, MUC5AC, MUC5B, MUC6, MUM1, MUS81, MVD, MVP, MXI1, MXRA7, MYADM, MYADML2, MYBBP1A, MYBPC2, MYBPC3,
MYBPH, MYEOV, MYF6, MYH11, MYH13, MYH14, MYH6, MYH7, MYH7B, MYH9, MYL11, MYL12B, MYL9, MYLK2, MYO15A, MYO15B, MYO18A, MYO18B, MYO19, MYO1A, MYO1C, MYO5B, MYO5C, MYO7A, MYO7B,
MYO9B, MYOCD, MYOG, MYOM3, MYRF, MYRF-AS1, MYSM1, MYT1, MYZAP, MZT2B, NAA30, NAA40, NACC1, NAE1, NAGLU, NAGS, NALCN, NAPA, NASP, NAT9, NAV2, NBL1, NBPF10, NBR1, NBR2,
NCAM1, NCAN, NCCRP1, NCK2, NCKAP5L, NCLN, NCOA4, NCOR2, NCR1, NDRG4, NDST2, NDUFA6-DT, NDUFB7, NDUFS2, NDUFS3, NEBL, NEBL-AS1, NECAB2, NECAB3, NECAP2, NECTIN1, NEDD1, NEDD8-MDP1, NEFH, NEIL1,
NEK8, NELFCD, NES, NEURL2, NEURL3, NEURL4, NEUROD4, NFASC, NFATC2IP, NFATC4, NFIA, NFIC, NFIX, NFKB2, NFKBIA, NFKBID, NHERF2, NHLH1, NHSL3, NIBAN3, NID2, NIN, NINL, NIPAL3, NIPSNAP1,
NKAIN4, NKD1, NKG7, NKIRAS2, NKPD1, NKX1-2, NKX2-2, NLGN2, NLRC5, NLRP1, NLRP14, NLRX1, NME1, NME1-NME2, NMNAT1, NMNAT2, NMRAL1, NNAT, NOC4L, NOL11, NOL3, NOS2, NOTCH2NLA, NOTCH3, NOVA2,
NPAS2, NPAS4, NPEPL1, NPHP4, NPLOC4, NPM3, NPPA-AS1, NPPB, NPR1, NPRL3, NPTX1, NPY4R, NR1D1, NR1H3, NR2E3, NR4A1, NR5A2, NRBF2, NRG3, NRL, NRN1L, NRSN2, NRXN2, NSMCE1, NT5C1A,
NT5C3B, NT5DC4, NTHL1, NTM, NTN3, NTN5, NTNG1, NTRK1, NTRK3-AS1, NUAK2, NUBP2, NUCB2, NUDT14, NUDT16L1, NUDT22, NUF2, NUMA1, NUMB, NUP85, NUPR1, NUSAP1, NXPH3, NXPH4, NYNRIN, OAF,
OAS2, OBSCN, OCEL1, ODAD3, ODAD4, ODC1, OGA, OGDHL, OGFOD1, OGFOD2, OGFR, OLIG1, OLIG2, OMP, OPN4, OPRL1, OPTC, OPTN, OR10G8, OR10X1, OR51D1, OR51T1, OR52B2, OR52W1, OR9Q1,
ORAI1, ORMDL3, OSBP2, OSBPL7, OSGIN1, OSR1, OST4, OTOA, OTOF, OTOG, OTOP3, OTUB2, OTX1, OTX2, OVGP1, OVOL1, OXT, P2RX1, P2RX2, P2RX3, P2RX5, P2RX6P, P2RY2, P2RY6, P3H4,
PABPC1L, PABPN1L, PACSIN3, PADI1, PADI3, PAFAH1B1, PAK6, PALD1, PALM, PAM16, PAMR1, PANK2, PANX1, PANX2, PAOX, PAPLN, PAQR4, PAQR5, PAQR6, PAQR7, PARD6B, PARD6G, PARP6, PARVA, PARVB,
PARVG, PATJ, PATZ1, PAX2, PAX7, PBXIP1, PC, PCBP1-AS1, PCGF2, PCIF1, PCK1, PCK2, PCNX3, PCP2, PCP4L1, PCSK2, PCSK4, PCSK9, PDE2A, PDE4A, PDE4C, PDE8A, PDF, PDGFB, PDIA2,
PDIK1L, PDPK1, PDS5B, PDSS1, PDXK, PDZD7, PDZK1IP1, PEAR1, PEBP1, PEDS1-UBE2V1, PELI2, PEMT, PER1, PER3, PET100, PEX11G, PEX13, PEX16, PFAS, PFKFB2, PFKFB3, PFKL, PFKM, PFKP, PFN1,
PGBDF, PGD, PGGHG, PGLYRP2, PGPEP1, PHACTR3, PHACTR4, PHF13, PHF20, PHF21A, PHGDH, PHGR1, PHKB, PHLDA2, PHLDA3, PHLDB1, PHLPP2, PI4K2A, PI4KA, PIANP, PIAS1, PIAS3, PIF1, PIGM, PIGS,
PIGU, PIK3C2B, PIK3C3, PIK3CD, PIK3R5, PIN1, PINLYP, PIP5K1C, PISD, PITHD1, PITPNA, PITPNM1, PITPNM2, PITPNM3, PITX3, PKD1, PKLR, PKM, PKMYT1, PKNOX2, PKP1, PKP3, PLA2G15, PLA2G2E, PLA2G2F,
PLA2G3, PLA2G4B, PLA2G4F, PLA2G6, PLCB2, PLCB3, PLCB4, PLCG1, PLCH2, PLD2, PLD3, PLEKHA5, PLEKHA6, PLEKHA8P1, PLEKHB1, PLEKHF1, PLEKHG2, PLEKHG3, PLEKHG4, PLEKHG6, PLEKHH1, PLEKHH2, PLEKHM1, PLEKHM2, PLEKHO1,
PLEKHO2, PLK1, PLK3, PLK5, PLPP2, PLPP4, PLSCR3, PLVAP, PML, PNKP, PNLIPRP2, PNN, PNPLA2, PNPLA6, PNRC2, POLD1, POLE, POLL, POLR1D, POLR1G, POLR2C, POLR2L, POLR3B, POLRMT, POMGNT1,
POU2F2, POU2F3, PPARA, PPCDC, PPDPF, PPFIA1, PPFIA3, PPFIA4, PPFIBP2, PPIF, PPIL2, PPIP5K1, PPM1A, PPM1F, PPP1CB, PPP1R12A, PPP1R12C, PPP1R13B, PPP1R14A, PPP1R14B, PPP1R14D, PPP1R1B, PPP1R27, PPP2R1B, PPP2R2D,
PPP2R5B, PPP4R1L, PPP4R4, PPP6R2, PPP6R3, PPY, PRAM1, PRAP1, PRDM10-DT, PRDM11, PRDM2, PREB, PRKAG1, PRKAR1A, PRKCA, PRKCG, PRKCH, PRKCQ, PRKD2, PRKD3, PRLHR, PRM2, PRMT1, PRMT2, PRMT2IP,
PRMT3, PRMT7, PRMT8, PRND, PROC, PROCA1, PRODH, PROM2, PRPF8, PRPH, PRR19, PRR5, PRR5L, PRRT2, PRSS23, PRSS33, PRSS38, PRSS53, PRSS8, PRX, PSAP, PSD, PSD4, PSEN2, PSENEN,
PSMB10, PSMC3, PSMC6, PSMD4, PSMD7, PSMD8, PSME3, PSMF1, PSRC1, PSTPIP1, PTBP1, PTBP2, PTCH2, PTER, PTGER3, PTK6, PTPN18, PTPN4, PTPN5, PTPN6, PTPRA, PTPRCAP, PTPRE, PTPRF, PTPRH,
PTPRJ, PTPRT, PTPRU, PTPRVP, PWWP2B, PXN, PYCARD, PYCR1, PYDC1, PYGB, PYGM, PYY, QPCT, QPCTL, QPRT, QRICH2, QTGAL, R3HDM2, R3HDM4, R3HDML, RAB11FIP4, RAB11FIP5, RAB26, RAB34, RAB35,
RAB37, RAB3B, RAB3IL1, RAB3IP, RAB40C, RAB5C, RABEP2, RABGGTA, RAC2, RAD21L1, RAD23A, RAD54L, RAD9A, RAG1, RAI1, RALB, RALGAPA2, RALGPS2, RALY, RANBP1, RANBP10, RANBP2, RAP1GAP, RAPGEF3, RAPGEFL1,
RARA, RASA3, RASAL1, RASAL3, RASD2, RASGEF1A, RASGRF1, RASGRP2, RASIP1, RASL11A, RASL12, RASSF3, RASSF4, RASSF5, RASSF8, RAVER2, RB1, RBFOX1, RBFOX3, RBM20, RBM23, RBM38, RBP5, RBP7, RCAN3,
RCC1, RCE1, RCOR3, RCVRN, RDH11, RDH5, REL, RELA, RELCH, RELT, REM2, REN, RET, REXO1, RFLNA, RFX1, RGCC, RGL3, RGS11, RGS2, RGS6, RGS9, RHBDD3, RHBDF1, RHBDF2,
RHBDL1, RHD, RHEBL1, RHEX, RHOB, RHOC, RHOQ, RHOT1, RHOT2, RHOV, RIC3, RIC8A, RIIAD1, RILP, RIN1, RIN3, RIPK3, RIPOR1, RIPOR3, RLF, RNASEH2A, RNF111, RNF112, RNF151, RNF157-AS1,
RNF207, RNF213, RNF214, RNF220, RNF223, RNF31, RNF40, RNH1, RNPEP, ROBO3, ROGDI, ROM1, ROMO1, RORC, RPH3A, RPL27A, RPL28, RPL3, RPL31, RPL38, RPL3L, RPLP0, RPRD2, RPS14P3, RPS19BP1,
RPS26, RPS28, RPS6KA1, RPS6KB2, RPS6KL1, RPUSD1, RRAGC, RRBP1, RRM2, RRP1B, RRP7BP, RSPH14, RSPO4, RTBDN, RTEL1-TNFRSF6B, RTF1, RTF2, RTKN, RTL10, RTN4R, RTN4RL1, RTN4RL2, RUNDC1, RUNDC3A, RUNX3,
RUSF1, RUVBL2, RXFP4, RYR1, RYR2, RYR3, S100A1, S100A16, S100A3, S100A4, SACK1G, SALL1, SAMD1, SAMD11, SAMD13, SAMD14, SAMD15, SAMD4A, SAMM50, SAMSN1, SARM1, SARS2, SAXO4, SAXO5, SBF1,
SBNO2, SCAF1, SCAMP5, SCAPER, SCARB1, SCARF2, SCARNA12, SCARNA15, SCGB1A1, SCGB1C1, SCNM1, SCNN1B, SCO2, SCRN2, SCT, SCTR, SCUBE1, SCYL1, SCYL2, SDCBP2, SDHAF1, SDK2, SDS, SDSL, SEBOX,
SEC14L2, SEC14L3, SEC14L4, SEC14L5, SEC14L6, SEC61A2, SELENOH, SELENOM, SELL, SEMA4A, SEMA4B, SEMA4C, SENP8, SEPT5-GP1BB, SEPTIN1, SEPTIN4, SEPTIN9, SERGEF, SERINC3, SERPINA1, SERPINA11, SERPINA12, SERPINA3, SERPINA5, SERPINB8,
SERPINE3, SERPINF1, SERPINH1, SERTAD2, SETBP1, SETD1A, SETD1B, SF1, SF3B4, SFI1, SFRP5, SFSWAP, SFTPA1, SFXN5, SGCA, SGK2, SGPL1, SGSM2, SH2B3, SH2D2A, SH2D3A, SH2D4B, SH2D5, SH2D6, SH2D7,
SH3BP5L, SH3GL1, SH3GL3, SH3PXD2A, SHANK1, SHANK2, SHANK2-AS1, SHANK3, SHBG, SHISA6, SHISA8, SHISAL1, SHISAL2A, SHMT1, SIAH1, SIDT2, SIGIRR, SIGLEC1, SIGLEC15, SIGLEC16, SIGLEC9, SIK3, SIM2, SIN3B, SIPA1,
SIPA1L1, SIRAL2, SIRPA, SIRT3, SIRT7, SKI, SKOR1, SLAMF1, SLAMF8, SLAMF9, SLC12A1, SLC12A4, SLC12A5, SLC14A2, SLC15A3, SLC16A3, SLC16A5, SLC16A8, SLC17A7, SLC17A9, SLC18A2, SLC18A3, SLC1A7, SLC22A11, SLC22A15,
SLC22A17, SLC22A20P, SLC22A31, SLC24A1, SLC24A3, SLC24A4, SLC25A1, SLC25A10, SLC25A22, SLC25A28, SLC25A29, SLC25A34, SLC25A42, SLC25A47, SLC26A10P, SLC26A11, SLC27A3, SLC27A5, SLC2A1, SLC2A4RG, SLC2A5, SLC35B1, SLC35E4, SLC35G1, SLC35G6,
SLC35H1, SLC37A1, SLC37A2, SLC38A10, SLC38A12, SLC38A4, SLC39A3, SLC39A9, SLC43A2, SLC44A2, SLC44A3, SLC47A1, SLC48A1, SLC4A1, SLC4A5, SLC5A11, SLC5A6, SLC5A9, SLC60A1, SLC61A1, SLC67A1, SLC67A1-AS, SLC6A12, SLC6A13, SLC6A17,
SLC6A2, SLC6A9, SLC7A10, SLC7A6OS, SLC9A1, SLCO1B3, SLCO3A1, SLCO4A1, SLFN5, SLIT1, SLX1B-SULT1A4, SMAD3, SMAD7, SMAP2, SMARCA4, SMARCC2, SMC6, SMCHD1, SMG5, SMG9, SMIM1, SMIM21, SMIM35, SMIM5, SMPD1,
SMPD3, SMPDL3B, SMTN, SMTNL2, SMYD2, SMYD5, SNAI1, SNAP29, SNCG, SNHG16, SNHG28, SNN, SNORA1, SNORA11B, SNORA25, SNORA51, SNORA52, SNORA59B, SNORA68, SNORA71C, SNORD112, SNORD119, SNORD1A, SNORD37, SNORD5,
SNORD74, SNORD77, SNORD81, SNRNP70, SNRPB, SNRPB2, SNRPD3, SNRPN, SNX19, SNX21, SNX22, SNX29, SNX33, SOAT2, SOCS2, SOCS2-AS1, SOCS3, SON, SORBS1, SORCS3, SORL1, SOX10, SOX12, SOX8, SP7,
SPA17, SPACA7, SPAG5-AS1, SPATA13, SPATA19, SPATA2, SPATA25, SPATA32, SPATC1L, SPDYA, SPDYC, SPECC1, SPEM2, SPHK1, SPHK2, SPI1, SPIB, SPINDOC, SPIRE2, SPNS2, SPOCD1, SPOCK2, SPON1, SPOP, SPPL2B,
SPRED3, SPRR3, SPRYD3, SPTB, SPTBN1, SPTBN4, SPTBN5, SQOR, SRCIN1, SRGAP2, SRGAP2C, SRM, SRMS, SRRM2-AS1, SRRM4, SRRM5, SRSF11, SS18L1, SSBP3, SSBP4, SSC5D, SSH2, SSH3, SSPN, SSRP1,
ST14, ST3GAL4, ST8SIA2, ST8SIA3, ST8SIA5, STAB2, STAC2, STAC3, STAM, STAMBPL1, STARD3, STAT2, STAT3, STAT5A, STAT6, STEAP3, STIM1, STK11, STOML1, STOX1, STRA13, STRA6, STRC, STRN4, STX10,
STX16, STX6, STXBP2, STXBP6, STYXL2, SUCLG1, SUGP1, SULT1A2, SULT1A4, SULT2B1, SUMO1P1, SUPT5H, SUSD2, SUSD6, SV2A, SVIL, SWSAP1, SYCE1L, SYCE2, SYDE1, SYMPK, SYNE2, SYNE3, SYNGR1, SYNGR3,
SYPL2, SYT12, SYT13, SYT17, SYT6, SYT7, SYT8, SYTL1, TAB1, TAC4, TACC2, TAF1B, TAF1C, TAFA5, TAL1, TAMALIN, TANGO2, TARBP2, TARDBP, TAS1R1, TAS1R2, TASP1, TBATA, TBC1D10A, TBC1D10C,
TBC1D16, TBC1D17, TBC1D20, TBC1D22A, TBC1D24, TBC1D2B, TBCB, TBL3, TBX1, TBX21, TBX3, TBX4, TCAM1P, TCAP, TCEA2, TCF23, TCF25, TCIRG1, TCL1B, TCP11L1, TDP1, TECR, TEDC1, TEDC2, TEF,
TEKTL1, TENM4, TENT5C, TET1, TEX12, TEX19, TEX35, TFPT, TGFB1, TGFB1I1, TGFBR3L, TGIF2, TGIF2-RAB5IF, TGM2, TH, THAP8, THBS3, THEMIS2, THOC6, THOP1, THRA, THRAP3, THSD4, THY1, THYN1,
TIE1, TIMM10B, TIMM50, TINAGL1, TINF2, TIPE2, TJP3, TKFC, TLDC2, TLE3, TLL2, TLR5, TLX1, TLX2, TM7SF2, TM9SF1, TM9SF4, TMC4, TMC5, TMC6, TMC8, TMCC2, TMCO4, TMED8, TMEM109,
TMEM116, TMEM119, TMEM121, TMEM125, TMEM127, TMEM132A, TMEM132C, TMEM132E, TMEM134, TMEM143, TMEM145, TMEM147, TMEM150A, TMEM150B, TMEM161A, TMEM179, TMEM183A, TMEM184B, TMEM191C, TMEM201, TMEM204, TMEM214, TMEM219, TMEM223, TMEM239,
TMEM253, TMEM256, TMEM258, TMEM259, TMEM266, TMEM38A, TMEM51, TMEM54, TMEM61, TMEM63A, TMEM63C, TMEM69, TMEM79, TMEM80, TMEM81, TMEM82, TMEM86A, TMEM88, TMEM9, TMEM92, TMEM94, TMOD4, TMPRSS13, TMPRSS2, TMPRSS4,
TMPRSS6, TMT1B, TMTC2, TMUB2, TNFAIP2, TNFAIP8L2-SCNM1, TNFRSF11A, TNFRSF12A, TNFRSF13C, TNFRSF18, TNFRSF19, TNFRSF1B, TNFRSF25, TNFRSF8, TNFSF13, TNFSF9, TNK1, TNNI2, TNNT1, TNNT2, TNNT3, TNS2, TOB1-AS1, TOGARAM2, TOM1L1,
TOMM40L, TOP3B, TOR1AIP1, TOX2, TP53INP2, TP73, TPBGL, TPCN1, TPI1, TPRG1L, TPSAB1, TPSB2, TPSD1, TRABD2B, TRAC, TRADD, TRAF5, TRAF7, TRAFD1, TRAP1, TRAPPC1, TRAPPC10, TRAPPC2L, TRAPPC5, TRAPPC6A,
TRARG1, TRDC, TREH, TRIM17, TRIM28, TRIM29, TRIM3, TRIM34, TRIM46, TRIM54, TRIM68, TRIM72, TRIM8, TRIM9, TRIOBP, TRIP10, TRMT2A, TRMT61A, TRNP1, TRPC4AP, TRPM2, TRPM4, TRPM5, TRPT1, TRPV2,
TRPV4, TSACC, TSC2, TSEN34, TSKU, TSLIG1, TSNAX, TSNAX-DISC1, TSPAN1, TSPAN10, TSPAN14, TSPAN15, TSPAN31, TSPAN32, TSPAN4, TSPAN9, TSPOAP1-AS1, TSR3, TSSK4, TTC28-AS1, TTC31, TTC36, TTC39A, TTC4, TTC7A,
TTC9, TTC9B, TTLL10, TTLL5, TTLL9, TTPAL, TTYH1, TTYH2, TUB, TUBA8, TUBB3, TUBB6, TUBGCP2, TUBGCP6, TUG1, TUT1, TXLNA, TXN2, TXNRD2, U2AF2, UAP1, UBALD1, UBALD2, UBAP2L, UBASH3B,
UBE2I, UBE2M, UBE2Q2, UBE2V1, UBL5, UBN1, UBOX5-AS1, UBQLN4, UBR4, UBTD1, UBXN11, UBXN2A, UCP2, UCP3, UHRF1, ULK3, UMODL1, UNC119B, UNC13D, UNC45A, UNC45B, UNC79, UNKL, UPK2, UPK3A,
UQCC4, UQCRH, UROD, UROS, USB1, USE1, USHBP1, USP10, USP30, USP31, USP35, USP5, UTS2R, VAC14-AS1, VAMP1, VANGL2, VAPA, VASH1, VASN, VASP, VAX1, VCL, VEGFB, VEZT, VMA12,
VMO1, VPREB1, VPS13D, VPS26B, VPS33A, VPS45, VPS4A, VRK3, VRTN, VSIG2, VSIR, VSTM2L, VTN, VWA3A, VWA3B, VWA5B1, VWA8, WAC, WASHC2C, WBP2, WDFY4, WDR11-DT, WDR20, WDR24, WDR54,
WDR62, WDR81, WDR83, WDR88, WDR90, WEE1, WFDC2, WFDC3, WFDC9, WFIKKN1, WNT11, WNT2B, WNT3A, WNT4, WNT5B, WNT9A, WNT9B, WRAP53, WRAP73, WSCD1, WSCD2, WTIP, WWOX, XAB2, XAF1,
XPNPEP1, XPO6, XRCC1, XRCC6, XYLT2, YAP1, YBX2, YIF1A, YIF1B, YIPF2, YJEFN3, YLPM1, YPEL3, YTHDF2, ZACN, ZBTB1, ZBTB16, ZBTB17, ZBTB21, ZBTB32, ZBTB46, ZBTB48, ZBTB7A, ZBTB7B, ZC3H12A,
ZC3H12C, ZC3H18, ZC3H7B, ZCCHC2, ZCCHC24, ZDHHC1, ZDHHC13, ZDHHC18, ZDHHC5, ZDHHC8, ZEB1, ZFAS1, ZFHX2, ZFP36, ZFP36L2, ZFPM1, ZFYVE19, ZIC5, ZMAT5, ZMIZ1, ZMYM1, ZMYM6, ZMYND12, ZMYND15, ZNF133,
ZNF205, ZNF213, ZNF263, ZNF264, ZNF271P, ZNF274, ZNF276, ZNF296, ZNF319, ZNF335, ZNF358, ZNF365, ZNF385C, ZNF436-AS1, ZNF460, ZNF497, ZNF503, ZNF503-AS1, ZNF503-AS2, ZNF524, ZNF568, ZNF574, ZNF575, ZNF638, ZNF646,
ZNF649, ZNF653, ZNF691, ZNF692, ZNF74, ZNF771, ZNF839, ZNF865, ZNRF3, ZNRF3-AS1, ZP1, ZSCAN18, ZSCAN2, ZSWIM4, ZSWIM5, ZSWIM7, ZSWIM8, ZZEF1
